Organism: Homo sapiens
Source: Human Phenotype Ontology gene annotations

Genes with this phenotype in their diseases (4):
- GDF11 (growth differentiation factor 11): vertebral hypersegmentation and orofacial anomalies (OMIM:619122, 1/6)
- NR2F1 (nuclear receptor subfamily 2 group F member 1): Bosch-Boonstra-Schaaf optic atrophy syndrome (OMIM:615722, 1/6)
- PLCB4 (phospholipase C beta 4): auriculocondylar syndrome 2B (OMIM:620458, 1/1)
- SLC25A12 (solute carrier family 25 member 12): developmental and epileptic encephalopathy, 39 (OMIM:612949, 1/2)

Phenotype: Darwin tubercle of helix
Small expansion of the helical fold at the junction of the superior and descending portions of the helix.
Identifier: HP:0011261
Synonyms: Helix, Darwin tubercle
Parent terms: is a Abnormal helix morphology
